microvillus organization
Homo sapiens, Harmonizome dataset GO Biological Process Annotations 2023

A process that is carried out at the cellular level which results in the assembly, arrangement of constituent parts, or disassembly of a microvillus, a thin cylindrical membrane-covered projection on the surface of a cell. (Gene Ontology, GO_0032528)

Link: http://amigo.geneontology.org/amigo/term/GO_0032528
Set type: biological process
Association: gene-biological process associations from curated gene annotations
Measurement: association by literature curation

Genes (14):
EZR, FXYD5, MAP4K4, MINK1, NHERF1, RAP1A, RAP1B, RAP2A, RAP2B, RAP2C, RAPGEF2, RAPGEF6, STK26, TNIK
